PMC10536747__F2
Homo sapiens, Harmonizome dataset PFOCR Pathway Figure Associations 2024

Liver and Muscle Transcriptomes Differ in Mid-Lactation Cows Divergent in Feed Efficiency in the Presence or Absence of Supplemental Rumen-Protected Choline (Pathway Figure Optical Character Recognition, )

Study: PMC10536747
Link: https://pfocr.wikipathways.org/figures/PMC10536747__F2.html
Set type: pathway
Association: protein-pathway associations extracted from figures in published literature
Measurement: association by literature curation

Genes (7):
SCD HK2 MAP2K3 LPIN1 PRKAG2 PPARD FABP3
